GO term: thrombopoietin receptor activity
Species: Macaca mulatta
Database: Gene Ontology annotations
Description: Combining with the glycoprotein thrombopoietin and transmitting the signal from one side of the membrane to the other to initiate a change in cell activity.
Identifier: GO:0038164
Parent terms: is a cytokine receptor activity
Aspect: molecular function
Evidence codes: IBA biological aspect of ancestor; IEA electronic annotation

Genes annotated directly (1):
- CDC20 (cell division cycle 20): enables, IBA; IEA
